Gene set: PMC3573729-nl3042917 Si 005.xlsx-OWY Overlap With ANOVA-WEINBERG MYC TARGETS WITH EBOX MYC
Species: Homo sapiens
Database: Enrichr library Rummagene transcription factors
Study: PMC3573729
Set type: gene sets mined from supplementary tables of open-access papers
Resource: https://rummagene.com/

Genes (17):
- DRC4 (dynein regulatory complex subunit 4)
- PIM2 (Pim-2 proto-oncogene, serine/threonine kinase)
- RPS19 (ribosomal protein S19)
- AMPD2 (adenosine monophosphate deaminase 2)
- HNRNPDL (heterogeneous nuclear ribonucleoprotein D like)
- IMPA2 (inositol monophosphatase 2)
- TGFB1 (transforming growth factor beta 1)
- SMAD7 (SMAD family member 7)
- WT1 (WT1 transcription factor)
- HSP90AB1 (heat shock protein 90 alpha family class B member 1)
- HSP90AB3P (heat shock protein 90 alpha family class B member 3, pseudogene)
- ALDH2 (aldehyde dehydrogenase 2 family member)
- CFDP1 (chromatin remodeling protein CFDP1)
- ACTB (actin beta)
- CD2 (CD2 molecule)
- CEBPA (CCAAT enhancer binding protein alpha)
- MGST1 (microsomal glutathione S-transferase 1)
